Organism: Mus musculus
Source: MSigDB 2026.2.Mm, GO cellular component

Members (563):
Chga, Pomc, Rph3a, Mfge8, Dkkl1, Atp8a1, Dennd4c, Ang4, Eppin, Golga1, Cpap, Dmd, Cd46, Klk1b4, Serpine2, Klk1b16, Atp6v1a, Exoc3l, Klk1b22, Ccdc136, Pam, Sprr2i, Reg3g, Morn3, Adam15,
Ghrl, Adrb2, Adcy3, Anxa11, Itgb1, Klk14, Tac1, Ctnna1, Kcnq1, Abcc4, Scgb1a1, Rap1a, Spata31, P2rx2, Eqtn, Defa40, Tmed10, Slc9a4, Trh, Abca3, Dnase1, Mmrn1, Cabp1, Spaca5, Klk5,
Brca2, Slc2a3, Moxd1, Col1a1, Spag17, Sod1, Gars1, Tssk4, Angptl6, Osbp2, Sbds, Vezt, Npy1r, Catsper4, Adam8, Septin14, Lypd11, Resp18, Csnk2a2, Stk31, Slirp, Adam2, Cabs1, Dvl1, Spink2,
Rab3d, Aqp1, Klk1b3, Pdia3, Cbarp, Spaca4, Syt2, Pla2g10, Atp7a, Defa31, Nsf, Napa, Crisp1, Ica1, Grp, Vps13b, Rab11fip5, Stx3, Vamp2, Tmem210, Nudt1, Gns, Adrb1, Calr4, Spx,
Cel, Fgb, Stxbp3, Syt5, Stxbp2, Tsks, Ptprn2, Il4i1, Epha5, Glipr1l1, Prkg1, Cracr2a, Sprr2a1, Itga1, Iqub, Hgs, Pkdrej, Ece1, Smpd1, Oxt, Hip1, Cfp, Pramel1, Tmem63b, Faf1,
Cma1, Bbs9, Zp3r, Sh3gl3, Pcsk2, Bpifa2, Itpr2, Arl13b, Cimip4, Fabp9, Cfap119, Serpini1, Stx7, Loxl1, Rab2a, Rab3b, Prkaca, Rab2b, Spaca3, Sprr2e, Rap1b, Snap23, Ctsh, Hilpda, Gkn1,
Rcbtb2, Lamp3, Pla2g4a, Creb3l4, Syt4, AY761185, Acp3, Pcsk1n, Tgfb3, Dmbt1, Myo5c, Moxd2, Rab12, Sv2b, Tcirg1, Vwf, Defa24, Tff3, Arpc2, Fgg, Fam220a, Myo5a, Ghrhr, Klk1b9, Skil,
Ecrg4, Dnm1, Ly6k, Scg2, Myh9, Actrt1, Klk1b5, Astl, Dnajb3, Ogt, Tnf, Lypd10, Camp, Cypt1, Ptprn, Kcnj11, Ica1l, Atp6v0a2, Sftpc, Mycbpap, Txndc8, Crhbp, Ap2a2, Sparc, Gip,
Cck, Acrbp, Cav1, Slc30a5, Stx1a, Tmco2, Rab37, Izumo1, Reg1, Spag6l, Capza3, Gp2, Klk8, Lypd4, Slc18b1, Spaca6, Pcsk1, Cep131, Cpe, Sun1, Cylc1, Sypl1, Calcrl, Map4, Scamp1,
Vps13a, Napsa, Klk1b24, Padi6, Rp2, Pf4, Slc9a8, Baiap2, Akt2, Chgb, Bmf, Atp8a2, Gck, Igf1, Klk1b21, Car4, Ct55, Prss55, Gm14569, Klk13, Dynll1, Tmem190, Atp6v1e2, Snx10, Crh,
Cfap65, Tmem225, Pla2g1b, Hspd1, Hyal3, Ncs1, Rab14, Omp, Actl7a, Edn1, Tor1a, Defa38, Clpsl2, Scg5, Sst, F8, Ctsg, Acrv1, Fsip1, Iqcf4, Ccdc91, Stxbp5l, Izumo3, Abca12, Cxadr,
Ncf2, App, F5, Ssh2, Lyzl4, Clu, Thbs2, Lamp1, Tbxa2r, Pate4, Srpk2, Hexb, Cav2, Scnn1a, Usp8, Defa35, Rab3a, Pnliprp2, Morn2, Vamp3, Ift20, Ndufb11, Ace3, Hps4, Cd177,
Snca, Ltf, Arc, Hyal5, Slxl1, Klk4, Snapin, Gnai2, Cdc42, Plcz1, Septin12, Slc8a3, Tcp1, Dctn1, Stxbp1, Fam209, Gnai3, Dnajc5, Lrpprc, Reep6, Prtn3, Lyz1, Lnpep, Pcsk4, Dld,
Nlrp5, Sri, Trip11, Klk11, Spam1, Cyb561, Cct6a, Rab6a, Stx4a, Rab26, Slc18a1, Klk1, Zg16, Spaca9, Anxa4, Tssk2, Akap3, Slc17a9, Reg3b, Pdyn, Rab13, Fndc3a, Nppc, Atp8b3, Spink5,
Slc30a8, Itgb2l, Defa20, Igfbp3, Calcr, Anxa3, Stxbp5, Selp, Racgap1, Arsa, Unc13d, Prl, Cyp51, Zpbp2, Abhd2, Avp, Notch1, Srgn, Lrp1, Defa27, Rab7, Dpep3, Rab4b, Flot2, Rab5a,
Clk3, Htr1d, Actn1, Rnpep, Abcg2, Ccl28, Atp8b5, Spata1, Spaca7b, Tmem184a, Il1b, Tmed2, Rab10, Bdnf, Slc6a5, Spata16, Defa23, Thbs1, Ift88, Mta1, Defa2, Tssk1, Dcst1, Npff, Ebag9,
Rab4a, Pomt1, Hcrt, Lyz2, Cadps, Spaca1, Catsper3, Itpr3, Slc18a2, Ccdc62, Prss57, Nos1, Ins1, Lrguk, Tekt3, Knl1, Kit, Cacna2d1, Spag8, Tcp11, Tmprss4, Fstl3, Gnat3, Klk1b26, Semg1,
Hexa, Ap2m1, Syt13, Defa41, Gal, Calr, Ppbp, Pcsk5, Prss39, Klk1b8, Syt1, Ap2a1, Slc30a2, Tex22, Plat, Wfs1, Tbc1d21, Sprr2d, Defa5, Actl9, Defa25, Rab27b, Ctsl, Spag11a, Atp2c1,
Klk1b27, Rpap3, Apold1, Try5, Mpo, Ins2, Serpine1, Itpr1, Ift74, Myrip, Treml1, Slc2a4, Spaca7, Vps37a, Calca, Gh, Rab27a, Klk7, Syt7, Klk15, Bace2, Slc6a9, Pak2, Kif1a, Lamp2,
Ppfia3, Rph3al, Lyzl6, Sycn, Tgfb1, Fstl4, Gcg, Prss51, Spesp1, Elane, Dcst2, Iqcf1, Olfm4, Klk1b1, Tuba8, Abcc9, Trim36, Fga, Scg3, Svs3a, Cuzd1, Vps33b, Vegfa, Clca1, Mroh2b,
Defa17, Exoc3, Prss37, Defa39, Pla1a, Slc11a1, Defa3, Oprd1, Defb22, Enkur, Defa28, Tmem95, Wbp11, Cartpt, Vdac2, Gnal, Tex101, Acr, Penk, Vps13c, Clip2, Defa30, Adcyap1, Rnd2, Krtdap,
Sytl4, Fam170b, Bsg, Gpx5, Sftpb, Serpina5, Tcp11x2, Cox5b, Dcxr, Crcp, Drd2, Ssx2ip, Sprr2a3, Plcb2, Defa26, Fas, Prss40, Klk1b11, Syt9, Dynlt4, Defa22, Vamp8, Tgfb2, Defa21, Npy,
Vamp1, Tmprss12, Capn11, Defa34, Dmxl2, Sugt1, Dbh, Prss58, Iqcf5, Anxa7, Fzd8, Syt8, Zpbp

Set: GOCC_SECRETORY_GRANULE
secretory granule
Exact source: GO:0030141
